GO term: protein localization to plasma membrane
Species: Xenopus tropicalis
Database: Gene Ontology annotations
Description: A process in which a protein is transported to, or maintained in, a specific location in the plasma membrane.
Identifier: GO:0072659
Parent terms: is a protein localization to membrane; is a protein localization to cell periphery
Child terms with annotated genes: Golgi to plasma membrane protein transport (10); endosome to plasma membrane protein transport (9); protein transport from ciliary membrane to plasma membrane (2)
Aspect: biological process
Evidence codes: IBA biological aspect of ancestor; IEA electronic annotation; ISS sequence or structural similarity

Genes annotated directly (6):
- ank3 (ankyrin 3, node of Ranvier (ankyrin G)): acts upstream of or within, IEA
- ank2 (ankyrin 2, neuronal): acts upstream of or within, IEA
- tesc (tescalcin): acts upstream of or within, ISS | involved in, IBA
- tmem150a (transmembrane protein 150A): acts upstream of or within, ISS | involved in, IBA
- duoxa1 (dual oxidase maturation factor 1): acts upstream of or within, ISS
- trarg1 (trafficking regulator of GLUT4 (SLC2A4) 1): acts upstream of or within, ISS

Genes annotated directly: acts upstream of or within, IEA | involved in, IBA (4):
- LOC100492058 (tetraspanin-33)
- sptbn1 (spectrin, beta, non-erythrocytic 1)
- tspan33 (tetraspanin 33)
- zfyve27 (zinc finger FYVE domain containing 27)

Genes annotated directly: involved in, IBA (38):
- ankrd16 (ankyrin repeat domain 16)
- ankrd55 (ankyrin repeat domain 55)
- asb12.2 (ankyrin repeat and SOCS box containing 12)
- c2cd5 (C2 calcium-dependent domain containing 5)
- efr3a (EFR3 homolog A)
- efr3b (EFR3 homolog B)
- ehd1 (EH domain containing 1)
- ehd2 (EH domain containing 2)
- ehd3 (EH domain containing 3)
- ehd4 (EH domain containing 4)
- flot1 (flotillin 1)
- flot2 (flotillin 2)
- fyb1 (FYN binding protein 1)
- fyb2 (FYN binding protein 2)
- hycc1 (hyccin PI4KA lipid kinase complex subunit 1)
- hycc2 (hyccin PI4KA lipid kinase complex subunit 2)
- LOC100490322 (flotillin-2)
- LOC100497775 (ankyrin-3)
- LOC101731703
- mrap2 (melanocortin 2 receptor accessory protein 2)
- nherf1 (NHERF family PDZ scaffold protein 1)
- nherf2 (NHERF family PDZ scaffold protein 2)
- nherf4 (NHERF family PDZ scaffold protein 4)
- pacs1 (phosphofurin acidic cluster sorting protein 1)
- pacs2 (phosphofurin acidic cluster sorting protein 2)
- pals1 (protein associated with LIN7 1, MAGUK p55 family member)
- pdzk1 (PDZ domain containing 1)
- pkp2 (plakophilin 2)
- pram1 (PML-RARA regulated adaptor molecule 1)
- ramp1 (receptor (G protein-coupled) activity modifying protein 1)
- ramp2 (receptor activity modifying protein 2)
- tnks2 (tankyrase, TRF1-interacting ankyrin-related ADP-ribose polymerase 2)
- ttc7a (tetratricopeptide repeat domain 7A)
- ttc7b (tetratricopeptide repeat domain 7B)
- wdr72 (WD repeat domain 72)
- zdhhc23 (zinc finger, DHHC-type containing 23)
- zdhhc3 (zinc finger DHHC-type containing 3)
- zdhhc7 (zinc finger DHHC-type containing 7)

Further genes annotated to more specific terms (20):
- lrrc1 (leucine rich repeat containing 1)
- prepl (prolyl endopeptidase-like)
- rilpl2 (Rab interacting lysosomal protein like 2)
- golph3l (golgi phosphoprotein 3-like)
- golph3 (golgi phosphoprotein 3 (coat-protein))
- blzf1 (basic leucine zipper nuclear factor 1)
- grip2 (glutamate receptor interacting protein 2)
- arfrp1 (ARF related protein 1)
- nsf (N-ethylmaleimide sensitive factor)
- rab11a (RAB11A, member RAS oncogene family)
- golga7 (golgin A7)
- rilpl1 (Rab interacting lysosomal protein-like 1)
- scrib (scribbled planar cell polarity protein)
- lrrc7 (leucine rich repeat containing 7)
- erbin (apurinic/apyrimidinic endodeoxyribonuclease 1)
- grip1 (glutamate receptor interacting protein 1)
- vps35 (VPS35 retromer complex component)
- phaf1 (phagophore assembly factor 1)
- rab34 (RAB34, member RAS oncogene family)
- sys1 (Sys1 golgi trafficking protein)
